# eukaryotic 43S preinitiation complex (GO:0016282)

Organism: Mus musculus
Source: miEAA, GO Annotations indirect mature

microRNAs (3):
mmu-miR-324-3p mmu-miR-7b-5p mmu-miR-9-5p
